# protein domain specific binding

Organism: Bos taurus
Source: Gene Ontology annotations
Aspect: molecular function
Evidence codes: IEA electronic annotation; IPI physical interaction; ISS sequence or structural similarity

Binding to a specific domain of a protein.

Genes annotated directly (8):
- ANGEL1 (angel homolog 1): enables, ISS; IEA
- CALM (calmodulin-like): enables, IPI with UniProtKB:P26645 PMID:15640140
- CLTC (clathrin heavy chain): enables, IPI with SNAP91 PMID:12732633
- DNAJC6 (DnaJ heat shock protein family (Hsp40) member C6): enables, IPI with UniProtKB:P17427 PMID:12732633
- PLG (plasminogen): enables, IPI with IGF2R PMID:20028034
- PRKACA (protein kinase cAMP-activated catalytic subunit alpha): enables, IPI with UniProtKB:P61926 PMID:2040607; IEA
- YWHAB (tyrosine 3-monooxygenase/tryptophan 5-monooxygenase activation protein beta): enables, IEA; ISS
- YWHAG (tyrosine 3-monooxygenase/tryptophan 5-monooxygenase activation protein gamma): enables, ISS

Genes annotated directly: enables, IEA (108):
FOXA3, HNRNPM, A0AAA9S9T4, NFE2L2, SIRT1, BHLHE40, TRPS1, YWHAH, CNOT1, DIXDC1, HOXB1, PICK1, MRPS31, SRSF7, VCP, MYH9, CITED2, L1CAM, CRB3, MYO7A, PLXNB3, GRB2, M6PR, MITD1, LAMP1,
EFS, DDX6, NLRP1, HIF1A, WNT5A, CHMP1B, KPNB1, NR0B1, E2F4, AIDA, PLAUR, NEDD4, ENAH, ARFIP1, MDM2, PKD1, ID3, DYNLL1, PLXND1, ZNF521, PRKAR2A, RAB6A, MYO1D, VIM, TADA3,
WNT1, TNNI3, ATN1, ZMYND8, YWHAZ, CEP250, NR0B2, CHEK1, AXIN1, WARS1, CNTLN, AP2A2, F1MNS7, HNRNPA1, KHDRBS3, CNTROB, CEP68, PRKAR1A, NCOA2, ARFIP2, ACSL3, FOXH1, TWIST1, HMGB2, CSNK2B,
STRN, CDC5L, CCNA2, OSBP, IST1, ICA1L, IQGAP1, ABL1, SRC, AJAP1, IFIH1, XPA, DVL2, MBD2, TRIM65, RABEP1, STAMBP, ACTN2, INSC, IL1B, BASP1, TFDP2, ICA1, SHC4, HSPA5,
FAF1, CASP2, SCN5A, TOP1, ZFYVE9, SRP68, FOXA2, GTF2F1

Further genes annotated to more specific terms (186):
A0AAA9TD72, AATF, ABTB3, ADAM15, ADAM17, ADGRB1, ADRB1, AIP, AKAP5, ALX4, AR, ARHGAP29, ARHGAP31, ARHGAP5, ARHGEF16, ATF2, ATXN1, ATXN1L, BAX, BMI1, CARD11, CARD9, CBL, CCDC88A, CCT6A,
CLCN3, CLDN16, CNOT12, CNTNAP4, CRIPT, CTNNBIP1, CTR9, CUL3, CXADR, CYBA, DAG1, DAZAP2, DDX5, DENND1A, DLC1, DOCK4, DRD4, ENTREP3, EPB41L2, EPHA4, F11R, FADD, FMN1, FN1, FYN,
FZD7, GAPDH, GATA1, GATA2, GJA1, GNG12, GNG5, GPX1, GRID2, HCLS1, HDAC1, HES1, HEYL, HIF1AN, HMGA2, HOXA3, HSP90AA1, HSPA1A, IGF2R, INPPL1, JAK2, JDP2, KCNJ4, KIF14, KIF20B,
KIF21A, LANCL1, LAP3, LAX1, LBR, LCK, LDB1, LEF1, LIN7A, LITAF, LLGL2, LONP1, LPAR2, LSM4, MAP1S, MCL1, MED1, MUSK, MYB, MYD88, MYPN, NCF1, NCOA3, NDFIP2, NFKBIZ,
NHERF1, NIPBL, NKD1, NKX3-1, NLK, NOD1, NOD2, NOL3, NOXA1, NRL, NUCLEOLIN, NUP62, OLIG2, PAG1, PLEKHA1, PLEKHA2, POU2AF1, POU2AF2, POU2AF3, POU3F3, PRKCA, PROX1, PRRG4, PTPN12, PTPN22,
PYCARD, RACK1, RAPGEF2, RB1, RELA, REPS1, RIPK1, RIPK2, RNF2, RPS6KA1, RRM1, RUFY1, RXRA, SCNN1A, SCNN1B, SCNN1G, SGIP1, SH3BP5, SH3BP5L, SHISA6, SHISA9, SKAP1, SLC22A12, SLC22A4, SMAD2,
SNTG2, SON, SPON1, SRP72, SRR, SRSF5, SSTR2, STK11, STRN3, STRN4, STYX, SYK, SYNGR3, SYP, TAF9, TBC1D10A, TLN1, TMEM88, TP63, TPM1, TRADD, TRAF3IP3, TREX1, TRIM16, TRIM28,
USP47, VASP, WAS, WASF2, WBP1, WBP2NL, WT1, ZBTB21, ZNF592, ZXDB, ZXDC

Identifier: GO:0019904
Synonyms: protein domain-specific binding
Parent terms: is a protein binding
Child terms with annotated genes: SH3 domain binding (28); PDZ domain binding (39); LIM domain binding (4); LRR domain binding (6); TPR domain binding (2); POZ domain binding (4); NACHT domain binding (1); Pyrin domain binding (1); MH2 domain binding (2); MH1 domain binding (1); Krueppel-associated box domain binding (2); death effector domain binding (2); GAF domain binding (1); kringle domain binding (1); SH2 domain binding (20); PH domain binding (6); HLH domain binding (2); zf-TRAF domain binding (1); AF-1 domain binding (1); DNA binding domain binding (2); LBD domain binding (5); WW domain binding (15); CARD domain binding (5); RS domain binding (2); BH domain binding (2); PTB domain binding (1); armadillo repeat domain binding (6); titin Z domain binding (1); chromo shadow domain binding (3); death domain binding (4); C2H2 zinc finger domain binding (9); POU domain binding (5); TIR domain binding (1); ankyrin repeat binding (4); RING-like zinc finger domain binding (2); HMG box domain binding (4); WD40-repeat domain binding (5); MIT domain binding (2); L27 domain binding (1); DH domain binding (1); MADS box domain binding (1); disordered domain specific binding (14); F-box domain binding (1)
